Disease: Hypotrichosis and Recurrent Skin Vesicles
Species: Homo sapiens
Database: Rat Genome Database disease ontology annotations
Identifier: DOID:9000225
Synonyms: DSC3-RELATED CONDITION; HEREDITARY HYPOTRICHOSIS WITH RECURRENT SKIN VESICLES; HYPTSV
Parent terms: is a hypotrichosis; is a Blister
Evidence codes: EXP inferred from experiment; IAGP association of genotype and phenotype

Genes annotated directly (1):
- DSC3 (desmocollin 3): EXP from CTD; IAGP from ClinVar; IAGP from OMIM; 1 more
